Transcription factor: ZNF773 (zinc finger protein 773)
Species: Homo sapiens
Database: ChEA3 tissue library, upper GI
Content: genes co-expressed with the factor in samples of this tissue

Co-expressed genes (300):
RPSAP69, CTD-2083E4.5, IGSF5, GOLGA8UP, ZNF747, CD72, ZFRP1, ERVMER34-1, TRMT44, RP5-867C24.1, SPDYE4, CH507-152C13.4, METTL15P3, RP11-266K4.1, RP11-77G22.2, RPL7AP15, RPL31P7, EIF5A2P1, RP11-192C21.1, CTD-2375G15.1, RPS8P10, RP11-983G14.3, RP11-364L4.1, THAP5P1, IFNAR2,
DDX19B, RP11-319C21.1, MAGEA10, AC011043.2, AC011841.1, OMD, ASRGL1, RP11-362F19.2, AK4P1, IYD, RPL23AP15, RP11-388B24.4, ZNF585A, HAUS5, ITGAD, FCRL3, RPL39L, AC007325.1, MTHFD1L, KANK4, ZNF614, SNF8, MALRD1, PLA2G2A, AL356053.1,
LRRC57, ULK2, CTXN2, EIF4BP7, UHRF2, RP11-496H1.1, PCDHB6, CTD-2186M15.1, NAT16, SLX4, RABL3, AMMECR1L, SLC25A36, MSS51, RPL41P2, ACSM3, RP11-392O18.2, RP11-304F15.5, ATXN7L2, FOXJ3, ARMH4, SASH3, POTEC, RP11-227H15.7, RP11-63K6.4,
C11orf68, RP11-342F17.1, ACOT11, ANKRD6, RP11-692M12.5, NEURL4, RP1-161C16.1, ADAMTS18, CTD-3141N22.1, AC108463.2, RP11-20O24.1, FTH1P16, RNF32, RP11-844P9.2, AC092638.1, TMEM26, VLDLR, RPSAP44, RP11-124L9.2, RPL23AP77, RP11-79D8.2, VMA12, RP11-178L8.4, LRRC4C, EEF1GP7,
PCDHB13, AC092641.2, ANKFN1, NAV1, ARL17A, SPDYE2, SERHL2, CHIAP2, TNNI3K, RP11-340I6.4, RP11-465I4.3, CHFR, RP11-179H18.5, RP11-54O7.10, GBGT1, RHOBTB2, PLG, MMAA, AC129778.2, SCIMP, MTMR9, SDF2, GATAD1, NPM1P27, RP11-204M4.2,
RPS6KB1, NCAPD3, AC097374.2, NALCN, COBL, DEFB109A, PMCH, MAP1LC3B2, RPL23AP11, GOLGA8IP, SLC30A5, CT62, TPTEP1, RPS26P13, C3orf86P, HSPB1P2, RP11-317B17.3, DEFB109D, GOLGA8R, DGAT2, CDKAL1, EZH1, GSTCD, PKD1P6, ZNF304,
PRIM2, LDHC, EHMT2, RP11-758I14.3, MRPS31P5, AGAP10P, ABCB4, RPL21P107, AP000347.4, TRIM69, FAHD2B, ZNF326, SLC5A10, TADA2A, BMS1P1, RP3-461F17.3, RAD51C, RP11-65B7.2, TRIM60P16, RRN3, SPPL2A, RP11-949J7.8, TPTE2P5, COX7BP2, GRID2IP,
TUBGCP3, LINC03124, POM121L7P, PFN1P6, AAMDC, SLCO5A1, RPS27AP3, NDUFV2P1, CSPG4P5, TMEM135, BMS1P4, MLIP, ZUP1, RP5-988G15.1, PAIP2, ZNF765, ZNF761, TUBGCP4, HAPSTR1, MED4, CTD-2554C21.2, ZNF608, AMPD2, ZNF208, AL365273.1,
CUBN, SCAMP1, ZC3H6, TPT1P4, UCP3, TBC1D20, OR7E101P, ERICH6, RP11-55K22.2, TESPA1, IFI44L, SNTG2, L3MBTL1, N4BP2L1, C1GALT1, PRELID2, OVCA2, ZNF512, RP11-291L22.9, PDCL, AC016894.1, ERG28, RP11-1094M14.1, USP45, TBK1,
AC074367.1, ACSM5, RPL13AP25, GADL1, ZNF519, NOL12, ZBTB34, TUT4, PRPF3, RPL7P26, PLEKHO1, SPIN3, TBCE, PPFIBP2, RPL22P22, AGAP5, SH2D6, PON1, SMG1P6, PRKAG2, ZNF382, ARMC7, ENPP7P1, SNRNP48, FAM238A,
CD99P1, LRP12, RP4-800G7.2, NPIPB15, ZNF506, RBM4, PLGLB2, LINC03042, NCF4, RP11-184J23.2, SLC2A11, RP11-111F5.5, ZNF883, RP11-343C2.7, RBM5, MYOT, OR7E12P, RP11-335G20.7, BP-2171C21.2, FTCDNL1, TRIML2, FGL1, RNF166, BMS1P21, MYH7,
TAF1, RP11-834C11.7, ABCC6P1, AC092835.2, CCDC144A, BMS1P7, CHMP4A, ATP2A1, ADH1A, MYH2, RAB40A, DNM1P51, CTD-2245F17.3, ENPP7P4, OR6F1, PKD1L3, BMS1P2, TAS2R18P, TTN, RP11-402G3.3, RPSAP21, KIR3DX1, CYP2G1P, RP11-248C1.3, AF001550.9
